# CHLORPROTHIXENE

Organism: Homo sapiens
Source: Harmonizome dataset DGIdb Drug Targets 2026
Set type: drug
Association: protein-drug associations by data aggregation and curation
Measurement: association by data aggregation

Genes (7):
DRD3, DRD2, HTR2C, HTR2B, HRH1, HTR2A, DRD1

Link: https://dgidb.org/results?searchType=drug&searchTerms=CHLORPROTHIXENE
